Transcription factor: SOX1 (SRY-box transcription factor 1)
Species: Homo sapiens
Database: ChEA3 tissue library, muscle
Content: genes co-expressed with the factor in samples of this tissue

Co-expressed genes (300):
YPEL5P3, GSTA7P, AC015922.5, SETP7, SLC2A7, RP11-339F13.2, UGT1A9, ABHD17AP4, RP11-435I10.5, SDR42E2, CH17-39B16.2, HBZP1, KRT28, RP11-644F5.15, RP11-638L3.4, RNF126P1, CHCHD3P3, XXBAC-B33L19.15, TRBV30, RP11-613M5.1, ALDOB, HNRNPCL4, RBM43P1, RP11-382N13.3, RP11-795H16.2,
RP11-400G3.5, TM4SF4, HMGB3P2, IFITM5, CGA, AC092066.6, MIA-RAB4B, RPS3AP33, CALR3, AP001258.5, SUMO1P4, CXCL17, MEP1B, CTD-2006C1.10, PKD2L1, RP11-290H9.2, DDX11L16, UGT1A10, CREB3L3, RP11-727F15.14, C7orf33, U91328.2, RFPL4AP6, AC255093.1, EEF1E1-BLOC1S5,
RP11-108O10.8, GRK1, CTD-2561J22.3, SLFN14, CSH1, FCGR2A, HNRNPA3P11, CFAP210, RP11-453E17.4, RP11-540D14.8, ANKRD66, AC004386.4, PGC, HNRNPA1P12, ZNF324B, WDR38, RPL7P46, RP11-305B6.1, HNRNPA1P15, HAUS6P3, RP11-54F2.1, POU2F3, ZGPAT, ENPP7, RP11-564P9.1,
CT55, FKBP6, TULP1, SETP5, TRAT1, RP11-578F21.2, CH17-270A2.2, SPAG6, FASLG, RP11-628J14.1, AC091492.2, RP5-994D16.12, CTD-2158P22.1, HMGB3P22, FSCN1P1, GBA3, RLN2, CRH, CTD-2207L17.1, KRT17P1, TOP3BP1, CTD-2006C1.13, LIN37, RP11-167N4.4, MS4A5,
RP11-468E2.6, RP11-446E24.4, ELL2P1, DLX6, PRG2, CPA5, APOF, RP11-54D18.2, CLDND2, RP11-434D2.9, WNT7A, ASPDH, C20orf202, DMP1, SPATA31F1, LYPD4, C10orf62, BTNL3, MMP13, SLC6A19, GNG3, KCNA6, AC004980.7, SP5, GPR21,
DPEP1, H4C15, PSG3, FAM221B, RAP2CP1, SUCLG2P2, LRP2BP, EMX2, CTD-2647E9.1, NF1P10, CTSE, MRPL37P1, RPL37AP1, H2BC7, KCNMB2, ANGPTL8, GABRA5, RP11-154D6.2, ZBED8, KISS1, CROCC2, ING1, RPS2P45, CTD-3105H18.16, NAPSA,
AC104389.1, CDHR2, ADAMTS7P1, PDE6G, TNFSF9, VSIG8, KLLN, CCAR1, AC003002.6, NEK8, HPGDS, AHSP, HES7, RPL23AP37, LRRC37A9P, H2BC15, PROCA1, RP11-170M17.2, LNP1, C9orf43, FGF4, RP11-96O20.4, RP11-886H22.1, SEPTIN7P9, ABCB5,
LRRC37A6P, CCDC28A-AS1, SPMIP6, IGFBP1, SPACA6, RP11-44M6.3, HES1, RTL1, UBAP2, S100P, CALY, CYP3A4, TUBA5P, SCUBE2, WBP1, CCNL1, SLC7A5P1, GCM1, TMEM107, TMC5, HEMGN, MCEMP1, H2BC6, TRAF6, H3C6,
RP11-701H24.9, UST, SLC15A1, DKC1, RANBP1, C12orf57, PHOSPHO1, KIRREL2, MFSD8, RP11-420K10.1, ACSL5, TCEAL5, PHB1P19, H2BC18, RP11-723O4.6, COG8, RP11-606M12.1, ZNF628, ABCG2, H2BC8, CTC1, WRAP53, RUNDC3A, RPL21, RBMX,
CTD-2027I19.2, CSKMT, CTD-2554C21.1, NPM1P14, NOP58, GNL3, BLTP3A, RP1-317E23.6, RP11-358L22.2, PMS2P7, ATP6V1C2, ING4, DBP, H2AC17, MINDY4, LGMNP1, TRO, CYB5D2, H4C16, EIF4A2, APOB, CCDC87, LRRC37A, ARIH2OS, PUS1,
ZNF132, SULT1C4, MAGED4, SNHG33, METTL14, PSG1, PTPRR, METTL15, PRKCG, LGALS17A, CEP83, SI, CDC5L, REM2, ORM1, AC112497.1, GSC, HOXD4, KCNK17, HSD17B1P1, PRPF3, AC083899.1, NLRP11, C2orf42, SUGP1,
TMEM253, SLU7, ZIC4, LCT, FLT3, SERPINC1, NPC1L1, SCAND3, H3C10, SOWAHA, MEP1A, USP43, SPP1, ATRIP, RIBC2, RP11-225N10.3, SLC39A4, RP11-767L7.1, SLITRK2, NOP56, ZBED2, ZNF20, LRRC46, PRAP1, H2AC12
